# convergent extension involved in neural plate elongation

Organism: Rattus norvegicus
Source: Gene Ontology annotations
Aspect: biological process
Evidence codes: ISO sequence orthology

The process of directed cell movement in the neural plate resulting in tissue elongation via intercalation of adjacent cells in an epithelial sheet at the midline, leading to narrowing and lengthening of the neural plate.

Genes annotated directly: acts upstream of or within, ISO (5):
- Dvl2 (dishevelled segment polarity protein 2)
- Zfp568 (zinc finger protein 568)
- Dvl1 (dishevelled segment polarity protein 1)
- Zfp84 (zinc finger protein 84)
- Vangl2 (VANGL planar cell polarity protein 2)

Identifier: GO:0022007
Parent terms: is a convergent extension involved in gastrulation; is a convergent extension involved in organogenesis; part of neural plate elongation
